# negative regulation of vascular endothelial cell proliferation (GO:1905563)

Organism: Mus musculus
Source: miEAA, GO Annotations mature

microRNAs (1):
mmu-miR-351-5p
